steroid hydroxylase activity
Drosophila melanogaster, Gene Ontology annotations

Catalysis of the formation of a hydroxyl group on a steroid by incorporation of oxygen from O2.

Identifier: GO:0008395
Synonyms: steroid monooxygenase activity
Parent terms: is a monooxygenase activity
Child terms with annotated genes: ecdysone 20-monooxygenase activity (1); ecdysteroid 25-hydroxylase activity (1); ecdysteroid 22-hydroxylase activity (1); ecdysteroid 2-hydroxylase activity (1); vitamin D 24-hydroxylase activity (1)
Aspect: molecular function
Evidence codes: IBA biological aspect of ancestor; IDA direct assay; IEA electronic annotation

Genes annotated directly (2):
- phtm (phantom): enables, IBA; IEA
- Cyp18a1 (Cytochrome P450 18a1): enables, IDA PMID:20932968; IBA; IEA

Further genes annotated to more specific terms (4):
Cyp12d1-d, dib, sad, shd
